hypomyelination of early myelinating structures
Homo sapiens, GenCC gene-disease validity submissions

Identifier: MONDO:0035398

Genes (1):
- PLP1 (proteolipid protein 1): supportive (x-linked, Orphanet) PMID:26125040
